pyrimidine nucleotide biosynthetic process
Caenorhabditis elegans, Gene Ontology annotations

The chemical reactions and pathways resulting in the formation of a pyrimidine nucleotide, a compound consisting of nucleoside (a pyrimidine base linked to a deoxyribose or ribose sugar) esterified with a phosphate group at either the 3' or 5'-hydroxyl group of the sugar.

Identifier: GO:0006221
Synonyms: pyrimidine nucleotide anabolism; pyrimidine nucleotide biosynthesis; pyrimidine nucleotide formation; pyrimidine nucleotide synthesis
Parent terms: is a pyrimidine nucleotide metabolic process; is a nucleotide biosynthetic process; is a pyrimidine-containing compound biosynthetic process
Child terms with annotated genes: pyrimidine ribonucleotide biosynthetic process (12); pyrimidine deoxyribonucleotide biosynthetic process (4); pyrimidine nucleotide salvage (5)
Aspect: biological process
Evidence codes: IEA electronic annotation

Genes annotated directly: involved in, IEA (5):
- C29F7.3 (UMP-CMP kinase 1)
- ctps-1 (CTP synthase)
- F40F8.1 (UMP-CMP kinase;UMP-CMP kinase 2)
- R12E2.11 (Orotate phosphoribosyltransferase)
- umps-1 (Orotidine 5'-phosphate decarboxylase)

Further genes annotated to more specific terms (11):
- B0001.4 (putative uridine-cytidine kinase;uridine/cytidine kinase)
- dhod-1 (Dihydroorotate dehydrogenase (quinone), mitochondrial)
- dtmk-1 (Thymidylate kinase)
- F19B6.1 (Phosphoribosyltransferase domain-containing protein;Uridine kinase)
- F38B2.4 (Adenylate kinase isoenzyme 1)
- ndk-1 (Nucleoside diphosphate kinase)
- pyr-1 (Glutamine-dependent carbamoyl-phosphate synthase)
- thk-1 (Thymidine kinase)
- tyms-1 (Thymidylate synthase)
- upp-1 (Uridine and thymidine phosphorylase)
- ZK643.2 (putative deoxycytidylate deaminase)
